peptidase inhibitor complex
Mus musculus, Gene Ontology annotations

A protein complex which is capable of peptidase inhibitor activity.

Identifier: GO:1904090
Parent terms: is a protein-containing complex
Child terms with annotated genes: protease inhibitor complex (15)
Aspect: cellular component
Evidence codes: IEA electronic annotation; ISO sequence orthology

Genes annotated directly (2):
- Ctsb (cathepsin B): part of, IEA; ISO
- Vtn (vitronectin): part of, IEA; ISO

Genes annotated directly: part of, ISO (11):
Stfa2l1, Csta3, Cstdc6, Cstdc4, Csta2, Cstdc5, Stfa1, Serpine1, Csta1, Stfa2, Stfa3

Further genes annotated to more specific terms (14):
- Casp7 (caspase 7)
- Serpinb6a (serine (or cysteine) peptidase inhibitor, clade B, member 6a)
- Casp1 (caspase 1)
- Serpina5 (serine (or cysteine) peptidase inhibitor, clade A, member 5)
- Serpinb6e (serine (or cysteine) peptidase inhibitor, clade B, member 6e)
- Plau (plasminogen activator, urokinase)
- Klk8 (kallikrein related-peptidase 8)
- Serpinb6d (serine (or cysteine) peptidase inhibitor, clade B, member 6d)
- Mmp2 (matrix metallopeptidase 2)
- Serpinb6c (serine (or cysteine) peptidase inhibitor, clade B, member 6c)
- Xiap (X-linked inhibitor of apoptosis)
- Timp2 (tissue inhibitor of metalloproteinase 2)
- Serpinb6b (serine (or cysteine) peptidase inhibitor, clade B, member 6b)
- Plat (plasminogen activator, tissue)
